Relations of Homo sapiens MAPK1IP1L in curated interaction databases, through Pathway Commons

MAPK1IP1L interacts with ARHGEF16 (IntAct/BioGRID) [PMID 25416956]; C1orf94 (IntAct/BioGRID/HPRD) [PMID 16189514, 25416956, 32814053]; CDC25B (BioGRID) [PMID 27432908]; CEP152 (IntAct/BioGRID) [PMID 26638075]; CEP55 (IntAct/BioGRID) [PMID 25416956]; CFTR (IntAct) [PMID 36012204]; DAZAP2 (IntAct/BioGRID) [PMID 30886144, 32296183]; EGLN3 (BioGRID) [PMID 26972000]; EIF3E (BioGRID) [PMID 21516116]; ENG (IntAct/BioGRID) [PMID 31540324]; EWSR1 (IntAct/BioGRID/HPRD) [PMID 16189514, 21988832, 25416956]; EYA4 (BioGRID) [PMID 27432908]; FUBP1 (IntAct/BioGRID) [PMID 32296183]; HGS (IntAct/BioGRID) [PMID 25416956, 26871637]; HNRNPUL1 (IntAct/BioGRID) [PMID 25416956]; KRTAP19-5 (IntAct/BioGRID) [PMID 32296183]; KRTAP19-7 (IntAct/BioGRID) [PMID 32296183]; KRTAP6-1 (IntAct/BioGRID) [PMID 32296183]; KRTAP6-3 (BioGRID) [PMID 32296183]; LENG8 (IntAct/BioGRID) [PMID 19060904, 32296183]; MAGED1 (IntAct/BioGRID) [PMID 32296183]; MSX2 (IntAct/BioGRID) [PMID 32296183]; MTMR14 (BioGRID) [PMID 27432908]; MTMR3 (BioGRID) [PMID 27432908]; PDCD6 (IntAct/BioGRID/HPRD) [PMID 16189514].
MAPK1IP1L interacts with PTPDC1 (BioGRID) [PMID 27432908]; PTPN5 (BioGRID) [PMID 27432908]; PTPN7 (BioGRID) [PMID 27432908]; PTPRR (BioGRID) [PMID 27432908]; RAMAC (IntAct/BioGRID) [PMID 32296183]; RBFOX2 (IntAct/BioGRID) [PMID 25416956]; SCLT1 (IntAct/BioGRID) [PMID 26638075]; SGK3 (IntAct/BioGRID) [PMID 32707033]; SLK (IntAct/BioGRID) [PMID 32707033]; SS18L1 (IntAct/BioGRID) [PMID 25416956, 32296183]; SUMO1 (IntAct/BioGRID) [PMID 25416956]; SUMO1P1 (IntAct/BioGRID) [PMID 25416956]; TEC (IntAct/BioGRID) [PMID 32707033]; TFG (IntAct/BioGRID) [PMID 25416956, 32296183]; TIAL1 (IntAct/BioGRID) [PMID 32296183]; TNIK (IntAct/BioGRID) [PMID 32707033]; TP53RK (IntAct/BioGRID) [PMID 32707033]; UBE2I (IntAct/BioGRID/HPRD) [PMID 16189514, 25416956, 32296183]; VPS37C (IntAct/BioGRID) [PMID 25416956, 32296183]; ZRANB1 (BioGRID) [PMID 35944360].